# pronephros development

Organism: Sus scrofa
Source: Gene Ontology annotations
Aspect: biological process
Evidence codes: IBA biological aspect of ancestor; IEA electronic annotation

The process whose specific outcome is the progression of the pronephros over time, from its formation to the mature structure. In mammals, the pronephros is the first of the three embryonic kidneys to be established and exists only transiently. In lower vertebrates such as fish and amphibia, the pronephros is the fully functional embryonic kidney and is indispensable for larval life.

Genes annotated directly (3):
- LHX1 (LIM homeobox 1): involved in, IEA
- OSR1 (odd-skipped related transcription factor 1): involved in, IBA; IEA
- OSR2 (odd-skipped related transciption factor 2): involved in, IBA

Further genes annotated to more specific terms (1):
SEC61A1

Identifier: GO:0048793
Synonyms: pronephric kidney development
Parent terms: is a kidney development
Child terms with annotated genes: pronephric nephron development (1)
